Organism: Rattus norvegicus
Source: Rat Genome Database disease ontology annotations
Evidence codes: ISO sequence orthology

Genes annotated directly (1):
- Surf1 (SURF1, cytochrome c oxidase assembly factor): ISO from OMIM; ISO from ClinVar PMID:10443880

Disease: Charcot-Marie-Tooth disease type 4K
A Charcot-Marie-Tooth disease type 4 that has material basis in homozygous or compound heterozygous mutation in the SURF1 gene on chromosome 9q34.
Identifier: DOID:0110187
Synonyms: autosomal recessive Charcot-Marie-Tooth disease type 4K; CHARCOT-MARIE-TOOTH DISEASE, DEMYELINATING, AUTOSOMAL RECESSIVE, TYPE 4K; Charcot-Marie-Tooth disease, demyelinating, type 4K; CHARCOT-MARIE-TOOTH NEUROPATHY, DEMYELINATING, AUTOSOMAL RECESSIVE, TYPE 4K; CMT4K; SURF1-related Charcot-Marie-Tooth disease type 4
Parent terms: is a Charcot-Marie-Tooth disease type 4; is a autosomal recessive disease
